# progressive myoclonus epilepsy 7

Organism: Rattus norvegicus
Source: Alliance of Genome Resources disease annotations
Evidence codes: IEA electronic annotation

A progressive myoclonus epilepsy characterized by onset of severe progressive myoclonus and infrequent tonic-clonic seizures in the first or second decades of life that has material basis in heterozygous mutation in the KCNC1 gene on chromosome 11p15.1.

Associated genes (1):
- Kcnc1 (potassium voltage-gated channel subfamily C member 1): implicated via orthology, IEA based on KCNC1 (Hsa), Kcnc1 (Mmu)

Identifier: DOID:0111447
Synonyms: EPM7; KCNC1-related condition; KCNC1-RELATED DISORDER; MEAK; myoclonus epilepsy and ataxia due to potassium channel mutation; PME type 7
Parent terms: is a autosomal dominant disease; is a progressive myoclonus epilepsy
